Organism: Homo sapiens
Source: Rat Genome Database disease ontology annotations
Evidence codes: IAGP association of genotype and phenotype

Genes annotated directly (1):
- ITGB4 (integrin subunit beta 4): IAGP from ClinVar; IAGP from OMIM; IAGP from ClinVar PMID:11251584; 3 more

Disease: Junctional Epidermolysis Bullosa 5A, Intermediate
Identifier: DOID:9003431
Synonyms: intermediate junctional epidermolysis bullosa 5A; JEB5A; Junctional Epidermolysis Bullosa 5A, Generalized Intermediate; Junctional Epidermolysis Bullosa 5A, Intermediate; Junctional Epidermolysis Bullosa 5A, Non-Herlitz Type
Parent terms: is a junctional epidermolysis bullosa non-Herlitz type
